# Proteasome-associated machinery

Organism: Homo sapiens
Source: Harmonizome dataset CM4AI U2OS Cell Map Protein Localization Assemblies
Set type: biological term
Association: protein-biological term associations from integrated AP-MS interactions and IF imaging
Measurement: association by data aggregation

Genes (46):
- PAXX (PAXX non-homologous end joining factor)
- ACTR8 (actin related protein 8)
- PSMD12 (proteasome 26S subunit, non-ATPase 12)
- MIDN (midnolin)
- PSMA5 (proteasome 20S subunit alpha 5)
- PSMD14 (proteasome 26S subunit, non-ATPase 14)
- NME1 (NME/NM23 nucleoside diphosphate kinase 1)
- PSMC1 (proteasome 26S subunit, ATPase 1)
- PSMC2 (proteasome 26S subunit, ATPase 2)
- PSMB8 (proteasome 20S subunit beta 8)
- PSMA6 (proteasome 20S subunit alpha 6)
- PAAF1 (proteasomal ATPase associated factor 1)
- PSMB10 (proteasome 20S subunit beta 10)
- INO80 (INO80 complex ATPase subunit)
- RPS11 (ribosomal protein S11)
- NPLOC4 (NPL4 homolog, ubiquitin recognition factor)
- PSMB5 (proteasome 20S subunit beta 5)
- PSMC3 (proteasome 26S subunit, ATPase 3)
- YY1 (YY1 transcription factor)
- PSMD3 (proteasome 26S subunit, non-ATPase 3)
- ZFAND2B (zinc finger AN1-type containing 2B)
- PSMC4 (proteasome 26S subunit, ATPase 4)
- PSMC5 (proteasome 26S subunit, ATPase 5)
- ADRM1 (ADRM1 26S proteasome ubiquitin receptor)
- ELAC2 (elaC ribonuclease Z 2)
- INO80B (INO80 complex subunit B)
- PSME4 (proteasome activator subunit 4)
- PSMD5 (proteasome 26S subunit, non-ATPase 5)
- PSMD13 (proteasome 26S subunit, non-ATPase 13)
- BLMH (bleomycin hydrolase)
- PSMG2 (proteasome assembly chaperone 2)
- KIF2A (kinesin family member 2A)
- PSMC6 (proteasome 26S subunit, ATPase 6)
- PSMB7 (proteasome 20S subunit beta 7)
- PSMD4 (proteasome 26S subunit ubiquitin receptor, non-ATPase 4)
- ARHGEF5 (Rho guanine nucleotide exchange factor 5)
- PSMA1 (proteasome 20S subunit alpha 1)
- PSMD8 (proteasome 26S subunit, non-ATPase 8)
- PSMA4 (proteasome 20S subunit alpha 4)
- TXNL1 (thioredoxin like 1)
- NISCH (nischarin)
- MORC2 (MORC family CW-type zinc finger 2)
- PSMB9 (proteasome 20S subunit beta 9)
- PSMD1 (proteasome 26S subunit, non-ATPase 1)
- PSME3IP1 (proteasome activator subunit 3 interacting protein 1)
- UCHL5 (ubiquitin C-terminal hydrolase L5)
